GO term: bis(5'-nucleosyl)-tetraphosphatase activity
Species: Rattus norvegicus
Database: Gene Ontology annotations
Description: Catalysis of the hydrolysis of P(1),P(4)-bis(5'-nucleosyl)tetraphosphate into two nucleotides.
Identifier: GO:0008796
Parent terms: is a pyrophosphatase activity
Child terms with annotated genes: bis(5'-nucleosyl)-tetraphosphatase (asymmetrical) activity (3)
Aspect: molecular function
Evidence codes: IEA electronic annotation

Genes annotated directly (1):
- Nudt2 (nudix hydrolase 2): enables, IEA

Further genes annotated to more specific terms (2):
- Enpp3 (ectonucleotide pyrophosphatase/phosphodiesterase 3)
- Gars1 (glycyl-tRNA synthetase 1)
